Organism: Homo sapiens
Source: ChEA3 tissue library, osteoblast
Content: genes co-expressed with the factor in samples of this tissue

Co-expressed genes (300):
MED13, WASHC4, MIB1, ZBTB41, RESF1, BRWD1, SHPRH, ATG2B, ATAD2B, ECPAS, ATF2, USP34, N4BP2, FRS2, STXBP5, RB1CC1, CEP350, MGA, CSNK1G3, TRAPPC8, PIKFYVE, ATMIN, TOGARAM1, TRPM7, SETX,
USP45, ACAP2, ARHGAP12, SMAD4, RICTOR, ZNF638, ZSCAN31, FBXL4, ZYG11B, HECTD1, KANSL1L, DSE, SMG1, ZNF782, PYGO1, RP11-484L7.2, GPC6, BIRC6, JMJD1C, HIPK3, BLTP1, SNX13, SKIC3, ZBED6, ERCC6L2,
DMXL1, VPS13C, ATM, RO60, HAPSTR1, TMEM33, UBR5, ZNF652, KIF27, DENND4C, ZNF780B, TBL1XR1, TDRD3, KDM5A, EPC1, PALS2, ZNF805, EPC2, TULP4, CHD9, CPLANE1, PDS5A, PTEN, MYCBP2, RNF169,
SLFN5, ZC3H11A, ATL3, AC092881.1, ZNF776, NUFIP2, NBAS, RLIM, TRIM13, MKLN1, AC000367.1, PIK3C2A, SLC30A7, INO80D, ANGEL2, HERC1, SP3, USP9X, GPATCH2, MIER1, USP24, TECRL, CSNK1A1, ZNF484, PRDM5,
PHF3, LRRC58, APPBP2, ANKIB1, KIAA0825, JMY, ZSCAN23, SPG11, BICC1, ANKRD36, ZBTB37, TTN, ZBTB20, ANKRD36C, PGBD2, KMT2C, RAP2A, TASOR, DSEL, FAM151B, UBR2, XRN1, ZNF148, TENT2, ZBTB10,
ICA1L, PCM1, DNAJC13, RBM12B, VPS13D, ADGB, BNC2, RANBP2, PTPN14, PHF20L1, CEP85L, WDR7, CUL5, DENND1B, TMX2P1, SLCO4C1, SLC16A7, SMG1P3, SAYSD1, ZNF417, ZNF436, ZNF624, ARIH1, TAOK1, ZFYVE9,
VPS50, SMG1P4, ZNF236, ANKRD26, RIMKLBP2, SNRK, TCP11L2, OTULIN, SOX4, MED13L, GCSAML, LRBA, ZNF252P, DYNC2H1, TIGD1, ERBIN, CCDC171, ZMYM4, HMBOX1, HECA, POFUT3, MYO9A, LRIG2, GDAP2, ZXDA,
TRIM33, LNX2, ELK4, MARCKS, CSDE1, HSPD1P11, SMG1P1, ZCCHC7, STXBP4, PTPN4, ZNF708, LINS1, RAB33B, RBMS3, FBXO25, DYM, ZNF407, ZXDB, ANKRD44, ARFGEF2, TNKS2, SIKE1, SLC39A9, SWT1, KLHL11,
ZNF836, ZNF772, DMXL2, MLH3, TET2, SHOC1, DST, ZNF644, ZNF780A, CADPS2, CAND1, TTC34, ZNF141, B3GAT1, KLHL24, ZNF623, TNKS, BAZ2B, KLHL8, GGNBP1, VNN3P, THUMPD1, ZNF221, FAM185A, UBE4A,
ZNF813, CDK13, ZNF808, SMAD5, RP11-272L13.4, ZNF81, BNIP2, VPS13B, PIAS2, TPP2, ZNF845, NFATC3, COP1, TTC3, POU2F1, CEP162, RIF1, FMO5, DUTP7, STON2, SPIN1, CCDC7, MAPK9, RP11-453N18.1, RP11-317B17.4,
AP000769.1, RPL18P10, BBS9, PARGP1, OR7E2P, TRPS1, ZNF510, OSBPL8, ANKAR, ZFYVE16, RAB11FIP1P1, DDI2, OMG, CDH11, ARHGEF12, SBF2, APLF, CCDC144CP, ZNF570, EML4, ZNF322, MTRNR2L12, TBC1D12, CMTR2, MACF1,
UTRN, MCM9, PHB1P2, HLA-DPB2, H2AC15, RP11-176H8.1, IL7, HSPE1P26, STK17B, SNRPGP18, CPSF2, HSBP1P1, ZSCAN12, RP4-777G9.1, CTD-2008O4.1, H4C4, HLA-Z, RP11-277I20.2, RP11-410C4.2, CATSPERT, ELOBP4, ZNF460, PTPN13, EBF1, FNIP1

Transcription factor: ZZZ3 (zinc finger ZZ-type containing 3)
